Gene set: PMC11042021__F8
Species: Homo sapiens
Database: Harmonizome dataset PFOCR Pathway Figure Associations 2024
Description: KEGG pathway diagram for antigen processing and presentation illustrating the central processes involved in antigen processing and presentation, which are essential for immune system function (Pathway Figure Optical Character Recognition, )
Study: PMC11042021
Link: https://pfocr.wikipathways.org/figures/PMC11042021__F8.html
Set type: pathway
Association: protein-pathway associations extracted from figures in published literature
Measurement: association by literature curation

Genes (9):
CD4, TAPBP, TAP2, TAP1, CTSB, CANX, CALR, B2M, IFNG
